# regulation of metanephros size (GO:0035566)

Organism: Mus musculus
Source: miEAA, GO Annotations indirect mature

microRNAs (8):
- mmu-miR-129-5p
- mmu-miR-879-5p
- mmu-miR-485-5p
- mmu-miR-1962
- mmu-miR-3470a
- mmu-miR-344g-3p
- mmu-miR-760-3p
- mmu-miR-335-3p
